e-64
Homo sapiens, DSigDB

Evidence: PubChem bioassay activity

Targets (4):
- CBX1 (chromobox 1): Potency 0.006 uM
- CTSB (cathepsin B): IC50 mean 0.0122833 uM
- CTSL (cathepsin L): IC50 mean 0.01992 uM
- CTSS (cathepsin S): IC50 mean 0.00446333 uM
